establishment of epithelial cell apical/basal polarity
Homo sapiens, Harmonizome dataset GO Biological Process Annotations 2015

The specification and formation of the apicobasal polarity of an epithelial cell. (Gene Ontology, GO_0045198)

Link: http://amigo.geneontology.org/amigo/term/GO:0045198
Set type: biological process

Genes (7):
- EZR (ezrin)
- PTK7 (protein tyrosine kinase 7 (inactive))
- SYNE4 (spectrin repeat containing nuclear envelope family member 4)
- TCF15 (transcription factor 15)
- RAP2A (RAP2A, member of RAS oncogene family)
- FOXF1 (forkhead box F1)
- LAMA1 (laminin subunit alpha 1)
